# developmental and epileptic encephalopathy 25

Organism: Rattus norvegicus
Source: Alliance of Genome Resources disease annotations
Evidence codes: IEA electronic annotation

A developmental and epileptic encephalopathy characterized by onset in early infancy of refractory seizures, global developmental delay with intellectual disability, persistent neurologic symptoms, and dental anomalies that has material basis in homozygous or compound heterozygous mutation in the SLC13A5 gene on chromosome 17p13.

Associated genes (1):
- Slc13a5 (solute carrier family 13 member 5): implicated via orthology, IEA based on SLC13A5 (Hsa)

Identifier: DOID:0080453
Synonyms: DEE25; developmental and epileptic encephalopathy 25 with amelogenesis imperfecta; early infantile epileptic encephalopathy 25; early infantile epileptic encephalopathy 25 with amelogenesis imperfecta; EIEE25; SLC13A5 citrate transporter disorder
Parent terms: is a early infantile epileptic encephalopathy; is a autosomal recessive disease; is a developmental and epileptic encephalopathy
